# catecholamine metabolic process

Organism: Drosophila melanogaster
Source: Gene Ontology annotations
Aspect: biological process
Evidence codes: IBA biological aspect of ancestor; IDA direct assay; NAS non-traceable author statement

The chemical reactions and pathways involving any of a group of physiologically important biogenic amines that possess a catechol (3,4-dihydroxyphenyl) nucleus and are derivatives of 3,4-dihydroxyphenylethylamine.

Genes annotated directly (3):
- Ddc (Dopa decarboxylase): involved in, IBA
- ple (pale): involved in, NAS PMID:2483109
- speck (speck): involved in, IDA PMID:8901578

Further genes annotated to more specific terms (9):
- DJ-1alpha (DJ-1alpha)
- e (ebony)
- Hn (Henna)
- Manf (Mesencephalic astrocyte-derived neurotrophic factor)
- PPO1 (Prophenoloxidase 1)
- PPO2 (Prophenoloxidase 2)
- PPO3 (Prophenoloxidase 3)
- t (tan)
- Trhn (Tryptophan hydroxylase neuronal)

Identifier: GO:0006584
Synonyms: catecholamine metabolism
Parent terms: is a biogenic amine metabolic process; is a catechol-containing compound metabolic process
Child terms with annotated genes: dopamine metabolic process (12); catecholamine biosynthetic process (5); catecholamine catabolic process (2)
